HACE1
Homo sapiens, miEAA, miRTarBase mature

microRNAs (77):
hsa-miR-665, hsa-miR-5698, hsa-miR-6086, hsa-miR-552-5p, hsa-miR-6130, hsa-miR-6840-3p, hsa-miR-612, hsa-miR-8085, hsa-miR-892c-3p, hsa-miR-766-5p, hsa-miR-7703, hsa-miR-3187-5p, hsa-miR-4797-5p, hsa-miR-4424, hsa-miR-6731-5p, hsa-miR-1321, hsa-miR-4306, hsa-miR-766-3p, hsa-miR-6720-5p, hsa-miR-297, hsa-miR-4676-3p, hsa-miR-6887-5p, hsa-miR-6880-5p, hsa-miR-6500-3p, hsa-miR-15a-5p,
hsa-miR-190a-3p, hsa-miR-185-5p, hsa-miR-4728-5p, hsa-miR-6127, hsa-miR-7847-3p, hsa-miR-6883-5p, hsa-miR-196a-3p, hsa-miR-3689d, hsa-miR-6516-5p, hsa-miR-5189-5p, hsa-miR-6499-3p, hsa-miR-4723-5p, hsa-miR-7111-5p, hsa-miR-3175, hsa-miR-6129, hsa-miR-4756-5p, hsa-miR-1179, hsa-miR-377-5p, hsa-miR-4644, hsa-miR-6856-5p, hsa-miR-5011-5p, hsa-miR-6512-3p, hsa-miR-4739, hsa-miR-4793-3p, hsa-miR-452-5p,
hsa-miR-3614-5p, hsa-miR-5694, hsa-miR-4510, hsa-miR-6758-5p, hsa-miR-455-3p, hsa-miR-511-3p, hsa-miR-3924, hsa-miR-149-3p, hsa-miR-4537, hsa-miR-939-3p, hsa-miR-6134, hsa-miR-6870-5p, hsa-miR-6133, hsa-miR-567, hsa-miR-6083, hsa-miR-6849-3p, hsa-miR-16-5p, hsa-miR-223-5p, hsa-miR-6785-5p, hsa-miR-4252, hsa-miR-6860, hsa-miR-661, hsa-miR-193b-3p, hsa-miR-6795-5p, hsa-miR-1285-3p,
hsa-miR-508-5p, hsa-miR-6851-5p
